ZNF835 (Homo sapiens): relations recorded in curated interaction databases

ZNF835 interacts with BEGAIN (IntAct/BioGRID) [PMID 32296183]; BYSL (IntAct/BioGRID) [PMID 32296183]; CABP5 (IntAct/BioGRID) [PMID 32296183]; CCDC136 (BioGRID) [PMID 32296183]; CCDC57 (IntAct/BioGRID) [PMID 32296183]; CCDC6 (IntAct/BioGRID) [PMID 32296183]; CCNDBP1 (IntAct/BioGRID) [PMID 32296183]; CDR2L (IntAct/BioGRID) [PMID 32296183]; CEP70 (IntAct/BioGRID) [PMID 32296183]; CIB3 (IntAct/BioGRID) [PMID 32296183]; CLK3 (IntAct/BioGRID) [PMID 32296183]; CYSRT1 (IntAct/BioGRID) [PMID 32296183]; DEUP1 (IntAct/BioGRID) [PMID 32296183]; FSD2 (IntAct/BioGRID) [PMID 32296183]; GOLGA2 (IntAct/BioGRID) [PMID 32296183]; GOLGA6L9 (IntAct/BioGRID) [PMID 32296183]; GOPC (IntAct/BioGRID) [PMID 32296183]; GRIPAP1 (IntAct/BioGRID) [PMID 32296183]; GUCD1 (IntAct/BioGRID) [PMID 32296183]; HAP1 (IntAct/BioGRID) [PMID 32296183]; HOOK2 (IntAct/BioGRID) [PMID 32296183]; HOXB1 (BioGRID) [PMID 32296183]; HSF2BP (IntAct/BioGRID) [PMID 32296183]; IKBKG (IntAct/BioGRID) [PMID 32296183]; IL16 (IntAct/BioGRID) [PMID 32296183].
ZNF835 interacts with KIFC3 (IntAct/BioGRID) [PMID 32296183]; KRT31 (IntAct/BioGRID) [PMID 32296183]; KRTAP12-3 (IntAct/BioGRID) [PMID 32296183]; KRTAP4-5 (IntAct/BioGRID) [PMID 32296183]; LDOC1 (IntAct/BioGRID) [PMID 32296183]; MAGOHB (IntAct/BioGRID) [PMID 32296183]; MKRN3 (IntAct/BioGRID) [PMID 32296183]; MYF5 (IntAct/BioGRID) [PMID 32296183]; NDEL1 (IntAct) [PMID 31413325]; OSBPL3 (IntAct/BioGRID) [PMID 32296183]; POLR1C (IntAct/BioGRID) [PMID 32296183]; PRDM14 (IntAct/BioGRID) [PMID 32296183]; RBX1 (BioGRID) [PMID 30349055]; RINT1 (IntAct/BioGRID) [PMID 32296183]; RNF187 (IntAct/BioGRID) [PMID 32296183]; RUNDC3A (IntAct/BioGRID) [PMID 32296183]; SHCBP1L (IntAct/BioGRID) [PMID 32296183]; SHFL (IntAct/BioGRID) [PMID 32296183]; SPATA2 (IntAct/BioGRID) [PMID 32296183]; STAMBPL1 (IntAct/BioGRID) [PMID 32296183]; STX1A (IntAct/BioGRID) [PMID 32296183]; TEX12 (IntAct/BioGRID) [PMID 32296183]; TLE5 (IntAct/BioGRID) [PMID 32296183]; TRAF4 (IntAct/BioGRID) [PMID 32296183]; TRIM23 (IntAct/BioGRID) [PMID 32296183].
ZNF835 interacts with TRIM41 (IntAct/BioGRID) [PMID 32296183]; TSPYL2 (IntAct/BioGRID) [PMID 32296183]; TULP3 (IntAct/BioGRID) [PMID 23414517]; TXK (IntAct/BioGRID) [PMID 32296183]; U2AF2 (IntAct/BioGRID) [PMID 32296183]; YJU2B (IntAct/BioGRID) [PMID 32296183]; ZNF121 (IntAct/BioGRID) [PMID 32296183]; ZNF202 (IntAct/BioGRID) [PMID 32296183]; ZNF343 (IntAct/BioGRID) [PMID 32296183]; ZNF497 (IntAct/BioGRID) [PMID 32296183]; ZNF524 (IntAct/BioGRID) [PMID 32296183]; ZNF526 (IntAct/BioGRID) [PMID 32296183]; ZNF552 (IntAct/BioGRID) [PMID 32296183]; ZNF572 (IntAct/BioGRID) [PMID 32296183]; ZNF629 (IntAct/BioGRID) [PMID 32296183]; ZNF71 (IntAct/BioGRID) [PMID 32296183]; ZNF768 (IntAct/BioGRID) [PMID 32296183]; ZNF792 (IntAct/BioGRID) [PMID 32296183]; ZNF837 (IntAct/BioGRID) [PMID 32296183].